# lymphocyte apoptotic process

Organism: Homo sapiens
Source: Harmonizome dataset GO Biological Process Annotations 2023
Set type: biological process
Association: gene-biological process associations from curated gene annotations
Measurement: association by literature curation

Any apoptotic process in a lymphocyte, a leukocyte commonly found in the blood and lymph that has the characteristics of a large nucleus, a neutral staining cytoplasm, and prominent heterochromatin. (Gene Ontology, GO_0070227)

Genes (8):
CLC, RIPK1, EBF4, CASP7, LMBR1L, BAX, TNFRSF21, FASLG

Link: http://amigo.geneontology.org/amigo/term/GO_0070227
